Organism: Homo sapiens
Source: Gene Ontology annotations
Aspect: cellular component
Evidence codes: IBA biological aspect of ancestor; IDA direct assay; IEA electronic annotation; IPI physical interaction; TAS traceable author statement

Genes annotated directly (8):
- CAPZA2: part of, TAS PMID:9331217; IEA; IBA
- CAPZA3: part of, IEA; IBA
- CAPZB: part of, IPI PMID:37228182; TAS PMID:7665558; IEA
- CAPZA1: part of, IPI PMID:37228182; TAS PMID:9331217; IEA; IBA
- MTPN (myotrophin): part of, IDA PMID:16895918
- ADD1 (adducin 1): part of, IDA PMID:8626479
- CAPG: part of, TAS PMID:1322908
- ADD2 (adducin 2): part of, IDA PMID:8626479

GO term: F-actin capping protein complex
A heterodimer consisting of alpha and beta subunits that binds to and caps the barbed ends of actin filaments, thereby regulating the polymerization of actin monomers but not severing actin filaments.
Identifier: GO:0008290
Parent terms: is a protein-containing complex; part of actin cytoskeleton
